# Arthritis, Psoriatic

Organism: Homo sapiens
Source: Comparative Toxicogenomics Database

Marker or mechanism genes (13):
- BMP4 (bone morphogenetic protein 4): PMID 20008919
- CD68 (CD68 molecule): PMID 19732956
- CXCL8 (C-X-C motif chemokine ligand 8): PMID 19732956
- FBXL19 (F-box and leucine rich repeat protein 19): PMID 20953189
- HLA-C (major histocompatibility complex, class I, C): PMID 20953186
- IL12B (interleukin 12B): PMID 20953186
- LTA (lymphotoxin alpha): PMID 12746914
- MEFV (MEFV innate immunity regulator, pyrin): PMID 17408446
- NOS2 (nitric oxide synthase 2): PMID 20953189
- NR4A2 (nuclear receptor subfamily 4 group A member 2): PMID 19732956
- RUNX2 (RUNX family transcription factor 2): PMID 20008919
- TNF (tumor necrosis factor): PMID 12746914, 19732956
- TRAF3IP2 (TRAF3 interacting protein 2): PMID 20953186, 20953188

Identifier: MESH:D015535
